Factor: zip-2 (Transcription factor zip-2)
Species: Caenorhabditis elegans
Database: ChIP-Atlas target genes
Method: ChIP-seq peaks within 1 kb of the transcription start site, averaged over public experiments; at most 1,000 genes are listed

Genes ranked by mean peak score (588):
phat-3, irg-2, C49G7.10, F13A7.12, F13A7.11, E03H4.8, eef-1A.2, cebp-1, Y58A7A.3, fbxc-19, fbxa-3, F14F9.4, cgp-1, W03F9.1, rps-13, nfx-1, F56D2.5, nhr-58, C26H9A.3, Y58A7A.5, frm-5.2, Y45G5AM.3, T27A8.7, ins-39, fbxa-37,
cdc-48.1, fbxb-58, rpl-3, Y80D4G.2, clec-9, fbxa-63, rpl-18A, cyc-2.1, Y17G9B.5, vpat-1, F39E9.14, trf-2, abce-1, Y39E4B.10, C55C3.8, egg-5, znf-598, Y57G11C.8, ugt-24, ugt-48, cox-5A, K08D8.6, K08D8.1, Y62E10A.3, Y57G11C.1130,
ZK1248.17, H41C03.3, elf-1, fbxa-79, Y82E9BL.12, T24D8.6, K09D9.1, rpl-15, K11H12.8, K11H12.1, bre-4, Y73E7A.1, tasp-1, rnf-113, K01G5.10, ugt-26, rop-1, nhr-232, C06A1.6, rpl-19, C09D4.6, F17C11.11, rpl-35, ugt-29, srx-5,
zip-9, F17C11.26, sre-47, ins-13, his-37, C50F4.6, Y105C5A.1272, Y105C5A.1268, mog-4, ZK1053.2, fbxa-75, dars-1, ctr-9, M02F4.2, clc-23, F10A3.17, idi-1, grp-1, K06H7.7, cmtr-1, iff-2, F54C9.14, set-21, rpl-7A, tent-5,
F08G2.5, C45B11.5, C45B11.2, eelo-2, pab-2, ska-3, rps-12, rpl-12, lin-54, rps-20, ekl-4, K08F11.1, riok-3, fbxc-58, pde-12, rps-3A, ifet-1, B0361.11, cyp-14A5, T02E1.2, R12E2.11, T16G1.5, mrpl-48, crn-2, K10C3.5,
K10C3.4, Y39B6A.43, C53C11.4, col-181, srz-32, zak-1, Y71A12B.12, C34C12.8, cox-6B, nduc-2, Y71H2AM.20, F17E5.2, spcs-3, K12H4.5, K12H4.3, wip-1, larp-1, tag-124, set-16, drr-2, E02H1.1, R11.4, F44E5.4, fbxa-128, W09C5.12,
ttc-7, ddp-1, C06B3.7, C06B3.6, B0284.3, tba-2, C47B2.2, ntl-11, sec-15, rps-19, hsr-9, C28G1.2, T13G4.4, rpc-1, C42D4.18, cbp-1, klp-6, mrp-2, lgc-26, cct-8, Y55F3AR.2, wwp-1, mrps-28, mrpl-21, F43C1.7,
eif-3.C, pck-2, rgs-8.2, Y53F4B.14, fbxa-82, Y61B8B.3, hex-3, fbxb-85, tmie-1, cka-2, unc-58, pqn-51, K11D12.14, fbxa-60, asp-19, tim-1, Y75B8A.23, Y51B9A.5, wrt-5, pcn-1, sec-61.G, gpap-1, scpr-1, Y1A5A.1, F32D8.13,
C36E8.6, C04A11.5, pgp-5, lam-1, gmps-1, cap-2, Y58A7A.4, W03F8.4, F55A11.6, srh-246, mig-5, cct-1, T13C5.6, C14F11.7, rocf-1, pqn-71, pdl-1, vig-1, C28G1.10, kvs-3, C09G1.2, puf-9, atat-2, serp-1.1, fbxb-72,
rpn-3, hsp-110, rgs-8.1, Y39A3A.4, F48A11.4, rps-27, picd-1, haf-3, F57A10.2, spe-15, hsp-60, Y22D7AL.10, tra-3, ser-2, dld-1, nspg-9, tag-340, nhl-2, Y57G11C.22, W01D2.3, plrg-1, C53B7.6, C14A11.9, tag-4, clec-126,
sdc-2, hsp-90, C47E8.4, C47E8.11, nas-10, aat-3, rfc-4, eef-1A.1, tac-1, Y54E2A.4, gst-27, gst-26, cnk-1, rsp-2, rsp-1, ZK622.4, sor-3, Y23H5B.3, trap-3, str-52, srbc-20, sec-61.B, tif-1A, rpb-11, ZC506.1,
W01G7.4, rpa-2, Y7A5A.2, Y7A5A.13, C25F9.13, srw-85, C25F9.11, scc-3, haf-9, abcf-1, ets-5, eef-2, clsp-1, ikke-1, fust-1, R107.2, Y25C1A.8, K05F1.6, elk-2, srw-86, sars-1, fbxa-83, C47E12.2, C04C11.25, twk-48,
kin-14, lelo-2, vps-22, C27F2.9, nlp-4, cye-1, F59C6.18, F36A2.7, srpa-68, srh-16, srt-28, lec-12, eef-1G, ctf-4, C24B9.3, set-26, tsr-2, C49A9.6, pdhk-2, vps-32.1, icd-1, gcy-33, cpr-9, F54H12.10, C56C10.7,
col-85, B0511.11, hsp-1, ugt-31, Y39G10AR.16, fbxl-4, Y54G11A.2, bet-2, Y8A9A.2, mans-3, fbxa-69, F54B8.4, nduf-11, T27A3.8, tmem-107, rps-26, cox-6A, F55G7.1, ints-8, dnsn-1, F59B1.8, C24H12.4, pkhm-2, pars-1, ufbp-1,
cyp-43A1, sdz-19, rab-14, nipi-3, icd-2, K02C4.2, mrpl-28, egl-17, ubq-1, sco-1, epg-7, C01F1.6, pcrg-1, gad-1, erfa-1, E04F6.6, epg-9, malt-1, ceh-38, daf-7, Y41E3.13, sre-23, mbf-1, gcy-35, col-185,
catp-8, nse-4, nra-2, lin-53, let-70, klc-1, atg-7, nurf-1, dsb-2, F26H11.4, hsp-12.3, bag-1, F38E11.9, gop-3, F32D8.7, mcrs-1, atp-1, srv-21, simr-1, C06A5.3, F55C5.17, tomm-20, ugt-28, pqn-27, F10G2.7,
E01G4.3, pbs-2, kel-3, eif-6, mrck-1, Y17D7B.3, E02C12.8, F27D4.7, F27D4.4, rad-50, mig-38, fbxa-59, slfl-5, T04H1.13, F40F11.3, twk-10, mdt-19, apb-1, spp-26, C04A2.15, spc-1, nhr-142, F44E7.9, eel-1, rde-2,
pfd-6, F44E5.5, rab-18, par-2, nfki-1, kbp-4, Y94H6A.3, W06G6.20, W06G6.11, fbxl-2, ndk-1, cert-1, C49G7.7, ppat-1, chst-1, C41C4.9, wshc-2, rpl-31, brd-1, sac-2, K04C2.2, ucr-2.2, set-25, imb-3, cit-1.2,
cit-1.1, Y47H10A.4, jun-1, hat-1, M03C11.3, C16D2.1, nhr-47, dnj-19, C03B1.10, dnj-13, F54D5.9, gei-4, Y75B12B.11, K01A12.3, swsn-3, smu-1, rsp-4, rsl-24D1, ndx-6, smvt-1, clec-196, agt-2, fdx-2, F09E5.3, F46H5.2,
ntl-2.1, lin-9, asb-2, Y4C6B.3, F08G5.3, enee-1, wee-1.3, lig-4, akap-17A, clk-2, Y53C12A.6, Y53C12A.11, C07H6.2, ubr-4, ssb-1, R02D3.8, lgg-2, C27C12.4, C27C12.1, srx-125, tbc-12, tba-1, cox-5B, C16B8.3, ppm-1.A,
hst-2, pcyt-2.1, T25E4.1, msp-65, fmo-2, dnj-9, nhr-68, H12C20.7, wdr-23, rpl-6, nhr-193, hmgs-1, dpy-23, F25B4.4, mpk-2, C11E4.8, hmg-6, ftt-2, atp-3, ari-1.1, F27C1.2, twk-21, ubl-5, pals-24, pals-23,
lin-59, T08G5.3, tre-1, snt-5, snr-4, rps-24, rga-2, eif-3.B, dad-1, cyp-14A4, snrp-3, F02C12.3, C01C4.3, math-33, erfa-3, Y62H9A.7, sqd-1, rpl-41.2, rpl-41.1, gnrr-1, Y94H6A.10, rfgp-1, Y54G2A.45, slc-9B.2, mif-4,
ipla-6, rpl-11.2, mpz-3, rme-4, his-68, his-67, gta-1, alg-5, T04D3.5, F58D5.5, C39D10.1, C25F6.6, nrde-2, mdt-26, atad-3, cls-2, R107.5, cfim-2, ajm-1, tub-2, lgc-25, Y71G12A.5, xbp-1, rps-23, dpm-3,
Y53G8AM.8, Y38E10A.24, Y38E10A.22, btf-1, srh-269, rps-10, tmem-39, wapl-1, htz-1, gsy-1, Y59A8B.24, ZK1321.4, cebp-2
